# Impedance of right arm 23109 raw

Organism: Homo sapiens
Source: Enrichr library UK Biobank GWAS v1
Set type: genes mapped to variants associated with a trait
Resource: https://www.ukbiobank.ac.uk/tag/gwas/

Genes (589):
ABL1, ACAN, ACVR2B, ADAM7, ADAMTS10, ADAMTS14, ADAMTS17, ADAMTS2, ADAMTS3, ADAMTS6, ADAMTS8, ADAMTS9, ADAMTSL3, ADGRD1, ADGRG6, ADM, ADRA1B, AFF3, AFG2B, AHSP, AIFM1, AKAP13, AKNA, AKR1C4, ALS2CL,
AMMECR1, AMPD3, AMPH, ANAPC4, ANKRD50, ANTXR1, AOC1, AP1S1, APOL3, APPL2, ARHGAP17, ARHGAP21, ARL15, ASCC3, ASXL2, ASXL3, ATE1, ATF1, ATG7, ATP13A2, AVIL, AZGP1, BABAM2, BANK1, BAZ1A,
BCAR1, BDNF, BLID, BLK, BNC2, BOP1, BRD9, BSN, C11ORF48, C12orf42, C19orf73, C3orf18, CABCOCO1, CACNA1A, CACNA1S, CACNB2, CACNG1, CADM1, CADM2, CALCR, CALD1, CASQ1, CAST, CASZ1, CBFA2T3,
CBX1, CBX8, CCDC13, CCDC146, CCDC33, CCDC91, CCDC92, CCN1, CCND3, CD34, CDC42BPA, CDC42EP3, CDK2, CENPW, CEP120, CERS5, CFAP61, CHID1, CHMP4B, CISD2, CITED2, CMIP, CNRIP1, CNTLN, COBLL1,
COL11A1, COL1A2, COL2A1, COL5A2, COL8A2, COL9A3, COLEC11, COMMD6, COMP, COMT, COQ10B, COQ8A, CPNE4, CPS1, CPZ, CRB2, CREB3L2, CRHR1, CSGALNACT2, CSH1, CSHL1, CXXC4, CYBRD1, CYP2C9, CYP7A1,
DAAM2, DCDC1, DCHS1, DCP1A, DDHD1, DDR1, DELEC1, DEPDC5, DGKB, DGLUCY, DIO2, DIP2B, DIRC3, DLEU7, DLGAP1, DNAH10OS, DNASE1L1, DNM2, DOCK3, DPF3, DPY19L1, DPYD, DPYSL4, EBF1, EEF1B2,
EFCAB13, EFEMP1, EFEMP2, EFNA5, EFR3B, ELOVL3, ELP4, ENAH, EPB41L1, ERBB4, ERC2, ERCC6L2, ERICH3, ETAA1, ETF1, ETV5, ETV6, EVI5, FABP2, FAM13A, FAM185A, FAM9B, FAN1, FANCL, FBLN2,
FBN2, FBXL17, FBXO4, FBXW8, FER, FGF11, FGFR4, FHIT, FIGN, FIP1L1, FLG, FOXF1, FOXJ2, FOXK1, FOXO3, FOXO6, FOXP1, FTO, GAB2, GALR1, GATA4, GATAD2B, GBE1, GCKR, GET1,
GGPS1, GHR, GLI4, GMDS, GNB1, GNPDA2, GOLPH3L, GON4L, GPC1, GPR26, GPR52, GPRC5B, GRB10, GSDMA, GSS, GTF2I, GTPBP10, H4C8, HAS1, HAS2, HAUS6, HDAC9, HEATR3, HHIP, HLA-B,
HLA-DQB1, HLX, HNRNPD, HOXA13, HOXC5, HOXC6, HOXD1, HOXD12, HS6ST3, HSPD1, HUWE1, IFT140, IFT56, IGF1, IGFBP3, IL20RB, IL33, IL6R, INKA2, INSR, IPO9, IQCF3, IQCK, IQCN, IRS1,
ITGB5, ITIH3, JADE2, JAG1, JAZF1, JDP2, JMJD1C, JPH2, JUND, KANSL1, KCNA4, KCNH2, KCNJ2, KCNK3, KCNN2, KCNQ1, KCTD13, KCTD18, KHDC1L, KIF1B, KIF27, KIT, KLF14, KLF16, KLHL25,
KPNA3, KTN1, L3MBTL3, LDB1, LEF1, LEPR, LEPROT, LHX3, LIMA1, LIN28B, LINC01549, LINGO2, LMOD1, LNX1, LOXL1, LRBA, LRFN2, LRRC37A2, LRRC4B, LRRC8E, LTBP1, LYPLAL1, MACF1, MACROH2A1, MANBA,
MAP2K3, MAP2K5, MAP2K7, MAP4K5, MAPT, MATN2, MBNL1, MC4R, MCL1, MCTP2, MDFIC, ME3, MED24, MED25, MEF2C, MEF2D, METTL15, MFHAS1, MGST2, MIR1915HG, MKI67, MLXIPL, MMP14, MMP16, MOK,
MROH8, MSANTD1, MSRA, MSRB3, MST1R, MSX1, MTA3, MTMR11, MUC8, MYEOV, MYO9B, MYOM3, NAA25, NCK1, NCOA7, NCR3LG1, NEB, NEDD1, NEGR1, NEK4, NEK6, NENF, NEXN, NF1, NFATC2,
NMT1, NOC3L, NOL8, NPEPPS, NRXN1, NSF, NUDT3, NUDT6, NXF2B, NXF5, OBSCN, OLFM1, OLFM2, OMD, OPHN1, OSR1, OTUD4, OTUD7B, PA2G4, PAFAH1B1, PAM, PAPPA, PAPPA2, PARD3, PASK,
PBX4, PCCB, PCDH17, PCDH7, PCDHGA11, PCSK5, PCTP, PDE1A, PEAK1, PEPD, PFKFB4, PHC1, PHC2, PHF2, PHOSPHO1, PIGU, PIK3C2A, PINX1, PIP4K2A, PIP5K1A, PJA1, PKD1, PKD2L1, PLA2G6, PLCB1,
PLCL1, PLEC, POC5, POGLUT3, POLR1C, POM121C, POP5, POU2F1, POU3F3, POU6F2, PPARD, PPARG, PPM1J, PPP1R37, PPP2R3A, PPP2R5A, PPP4C, PPP6R3, PRDM13, PRIM1, PRRC2B, PRRX1, PSMA5, PSMD13, PSMD2,
PTBP2, PTPN13, PXDN, QRICH1, R3HCC1L, RAB28, RAB33A, RAD9B, RALGPS1, RALY, RALYL, RAP2C, RASGRF1, RBM19, RBM20, RBM25, RBM26, RBPJ, RC3H1, REEP3, RELN, REST, RFTN2, RHCG, RHOA,
RHOBTB1, RIN3, RNF144B, RNF180, RNF185, ROR1, ROR2, RORB, RPRD2, RPS10, RPS6KA5, RTL9, RYK, RYR2, SBNO2, SCAND1, SCARF2, SEC16B, SEMA3A, SEMA3D, SEMA3F, SERPINA1, SERPINH1, SETBP1, SGCZ,
SGO1, SH2B3, SH3GL1, SH3PXD2A, SKAP1, SKOR2, SLA2, SLC16A9, SLC30A10, SLC38A2, SLC7A6, SLC8A1, SLF2, SLIT3, SMAD3, SMAD6, SMARCAD1, SMG6, SMOC1, SNED1, SNRPD2, SNX16, SNX32, SORT1, SOX7,
SPAG4, SPEG, SPINT2, SPON2, SPRED1, SPRY4, SPSB1, SRBD1, SREBF2, STAG1, STAU2, STH, STIM2, STXBP6, SUPT3H, SURF6, SYTL4, TACR3, TBX15, TBX3, TCF4, TEAD1, TEF, TET1, TFAP2B,
THBS2, THBS3, THBS4, THSD4, TIMP2, TLCD3B, TLE3, TLN2, TMEM161B, TMEM18, TMEM182, TNKS, TNP1, TNRC18, TNRC6B, TNXB, TP53, TRIB1, TRPM3, TSC22D2, TSFM, TSPAN6, TSPAN9, TTC34, UBE2D3,
UBXN6, UCK1, UNC5D, UNC79, UQCC1, UQCC2, USP35, VCAN, VIRMA, VSTM4, WBP1L, WIPF1, WNK1, WNT1, XKR6, XRN2, YWHAQ, ZBTB10, ZC3H4, ZC3H7B, ZCRB1, ZFAT, ZFP64, ZGPAT, ZIC3,
ZMYM4, ZNF185, ZNF354C, ZNF366, ZNF469, ZNF503, ZNF536, ZNF559-ZNF177, ZNF629, ZNF699, ZNF800, ZNRF3, ZRANB1, ZSCAN2
